Organism: Homo sapiens
Source: Enrichr library Jensen TISSUES (part 1 of 2)
Set type: genes or proteins expressed in a tissue or cell type
Resource: http://tissues.jensenlab.org/

Genes (3453):
KCNB1, AGT, RTN4, RSPH4A, PRADC1, SNX25, CD164, EPAS1, TMEM150A, CETN3, AMN, PRDX3, RRBP1, CD68, IFI16, LIMS2, EOMES, VWA1, GRINA, FUT7, KRR1, HMGA1, TBC1D22B, ATF4, ADH1B,
CEBPD, PHF10, STK26, RPA3, NGFR, ABCA5, MAPKAPK2, ERP29, SRRM2, KAT6A, INO80B, FOS, TSC22D4, NUPR1, CFD, RAB10, SRP14, PGRMC2, BEX3, E7EML2, RPL36AL, PRNP, WARS1, CENPK, SPCS2,
RPL27A, ZRANB2, PCBP4, CALM2, NUDT1, ZNF91, LAMB1, TAGLN3, TRMT61A, PRELP, IGSF5, NAP1L1, PBXIP1, CD151, MYL12A, CRY2, APOO, ZNF678, CRYGD, UCMA, GJA1, VCAM1, RERE, MGST3, NOTCH3,
NUCB2, PLTP, PRR29, ATP6V1F, C12orf76, SNRPA1, SNX32, CKS2, CDH19, SUCLG1, ZNF704, SPOCK2, LRRCC1, STAT3, PITPNM1, FCF1, NCOR2, RPS4Y1, EPB41L2, ENSA, PIPOX, TTC14, NISCH, TXNRD1, CRACDL,
PROSER2, ZNF236, BTN3A1, ANKRD42, SGSM2, ARHGEF2, DHRS1, OAT, SLC4A1AP, PRDX6, SLC39A11, SLC35D2, CADM3, CARMIL3, POLR2B, GLS2, MYH10, LONP1, PSMD1, AHNAK, TBC1D2, RGS3, SF3B3, NCOA7, KIAA0930,
SAMM50, SGK1, KMT2E, RPS29, PRPF6, QKI, MGST1, ZNF562, NSMCE3, NIPSNAP1, POLR2J, RBIS, ABITRAM, TMSB10, CXADR, CHAC2, ATG12, DDX55, VCY1B, RAP1B, C19orf53, ALDOC, NXPH3, RBMX2, ASS1,
EIF3L, SCAF11, FARSB, ASIC4, GUCY1A1, SMS, FASN, ABHD3, MPP1, CARHSP1, ATF3, SHISA4, KRTAP3-2, IARS1, BCL6, DDX1, OVOL3, RASAL3, RPS8, NSRP1, TSC22D1, CFH, FLNB, LONP2, MYG1,
BAZ1B, ARL6IP4, CKAP4, EIF4H, TM9SF3, SLTM, PLEKHM2, TPP1, MCCC1, ATP5MK, GATM, MED10, CCNYL1, LRRC58, SCFD1, PNKD, HSPH1, SPATA20, RASSF2, TMUB1, TLE2, RPL37, TEDC1, METTL3, ETFA,
AP2B1, WLS, NIT1, LIPM, HSD17B12, ARMCX1, CSK, SSR1, REG3G, CDC123, CORO7-PAM16, AFG2A, SPTBN4, TCF25, DPYSL2, ARHGAP45, NOP10, HEBP2, RBM39, FYN, FLOT1, CHRDL1, MDH2, PDXK, H2AC21,
EIF2S1, RIBC1, FOXO1, COL4A1, THOC2, ZNF791, KIRREL2, LDOC1, CEP57L1, TMEM18, ATP5MC2, SPOCK1, SCNM1, SRSF4, MRPL14, REV1, EFCAB14, DKC1, TMIE, MOSPD3, TOMM7, NOL6, UBL5, CAPRIN2, SOX10,
OS9, HSP90AB1, DST, DKK3, XAGE2, SEC11A, FBXW11, ZNF428, PLA2G2A, MAPRE2, NEIL1, FAM193B, CYB5A, TERF2IP, NCLN, CEP104, SDHB, MYD88, C1R, TM4SF1, NNAT, CAMLG, PLEKHG5, SEPTIN2, TMEM92,
CKB, KYAT3, BRD4, NIPAL1, BCLAF1, OSBP, GIT1, YY1, EIF4EBP1, NOP2, FABP5, LIN54, SNRNP70, HNRNPA2B1, SFRP5, CCN1, IQGAP1, PAQR4, AKIP1, GPC5, SEC14L1, PPM1A, IL18, TTN, KPNA6,
DEK, TTC19, TMEM123, ANAPC5, CAB39, TMED9, RCSD1, RPLP0, ANK2, FKBP15, FBXL7, EEIG1, EIF3CL, LMNA, CCN3, CDC42, WDR83OS, HLA-DMB, PSMB3, ANXA1, UBE2Z, CDC14B, RBM42, MTMR6, SCOC,
COPRS, TLN2, NME1-NME2, NAMPTP1, FIG4, FBXL12, GNL1, ASB8, SCN9A, ATP5PO, TMED2, HAGHL, ADAMTS3, APOL2, POLR3H, USB1, DDX54, TAF6, DAG1, CRTAC1, SULT4A1, RPL30, ANAPC7, CSTB, SACM1L,
APOE, TSPYL1, LRRIQ1, PHLDB1, GLMP, EMC7, PIGR, RCOR2, EXOC6B, DELE1, ITGAV, SDF4, ERH, CYB5R5, SMN1, CRBN, SQSTM1, TMEM147, SETDB1, TMA7, EIF5, DDX53, ZNF326, ZNF354C, EFHD2,
FBXW9, STARD3NL, AHCYL1, NUCKS1, ZNF444, TCTN3, TAOK1, PRKAR2A, UFC1, POM121C, ARFGEF3, MAN2A2, NEDD1, MTM1, HNRNPA0, IGF2, LSM3, LYPLA1, TM2D3, ATP6V0D1, ERP44, UQCR11, ZNF230, NAMPT, CLEC3B,
ITGAL, SLC40A1, MYO18B, CCDC125, PLAAT3, VPS4A, UQCRH, IBA57, MAFF, ESYT1, NAA10, EIF3D, PDLIM1, RAB6A, CLNK, TNFRSF10B, NUDT12, SRM, TSPYL5, A1CF, ABRACL, GLT1D1, SLC10A1, ZUP1, ZIC2,
SDR39U1, CAMK2N2, MYH7B, ZMIZ2, HECTD1, ABHD18, UFD1, GDE1, TALDO1, GSTO1, GSTM3, PLAT, H1-8, NR2F2, DPM1, TBC1D10A, YS003, CAST, AP3B1, SLC30A8, NR4A2, S100A4, CGAS, BEX4, CCNC,
PPP1R14A, RANBP6, LRRC61, ZC3H7A, ITM2A, KIF21A, MTARC1, ASAP3, EFTUD2, PGBD2, ZMYND11, PLD2, KCTD1, DNAJC8, CDIPT, AKTIP, ZNF419, AQP1, DENND5A, PIK3R1, ALDH2, RHOQ, PPP2R5A, MPHOSPH6, CTNNA1,
RPS16, ITM2B, CADM1, SPMIP4, POLR2L, EPHB4, ATP5MF, CTDSP2, PER3, SAA1, COPS6, PSMB5, NFATC4, NCK2, CAV2, NT5C2, NACC1, HINT1, PSMB7, DNAH17, DNAJB12, RCBTB1, RING1, TMEM176A, NARS1,
SFPQ, DYNLT3, PHF3, SLC24A4, CASD1, MAB21L4, UBE2D3, EXOC3L2, DDB1, PSMG2, FKBP3, TIMM22, UBA6, PFKL, RO60, IRAK4, PITPNA, CLIC1, MICU1, APP, SNRPD2, PTOV1, LIN28B, DYNC1H1, PHF20L1,
NT5C, PPIG, TANK, RACK1, TIMM8B, SLC16A7, PELI1, YIPF1, ALKBH4, CYB5B, NINL, GLRX, CRYBG3, BOK, CAVIN1, PSMD8, HSPA8, RSPH10B, SIAH1, PRKACG, NXPE1, BTBD6, GALNTL5, ZNF680, NET1,
BRWD3, FERD3L, HNRNPUL1, COTL1, PURA, SART1, RAB4BP, BRD2, ECHS1, TCF7L1, DPY19L4, UQCR10, ZNF30, ZBTB44, CCDC110, TIPE3, NKIRAS2, SUGP2, STOM, SUPT16H, IER2, RSL1D1, TYW5, SATL1, RAD21,
NNMT, KCNH3, SMARCC2, UGP2, FHL1, DCAF7, ACTR10, RRP1, ZSCAN29, IGFBP6, SEC61G, TLN1, ALCAM, AHSA1, METTL15, TSEN15, SERINC3, DOK1, FAM184A, ARTN, GABARAPL3, CD81, MTCH1, TMEM130, HNRNPA3,
KDM4B, RXRA, SYT14, SLC10A7, COPS8, MPV17L2, PPP2CB, CD44, TMEM243, AQP6, SHLD2, RIPOR3, RNF135, SNRPG, SLC66A2, OTUD6B, CAP1, HOXB3, LMBR1L, SNRNP27, CSTPP1, HAT1, PA2G4, CELF4, LRP1,
NDUFS5, PCP4, IFI35, UBXN11, H2BW2, CNGB3, ARRDC1, OCSTAMP, CDKN1B, MUC19, RTRAF, FYB1, DNASE1, MLEC, ZBED10P, ARHGAP10, PLIN1, ADIPOR1, MYO9A, GABRR2, GRB7, SUPV3L1, RCN1, ATP1B3, CCT8,
RCAN1, C1orf35, RPS27L, ADH4, BRMS1L, CSRNP1, CPSF2, FKBP4, CRMP1, SBNO2, ANXA6, ARL13A, HEMGN, SHKBP1, ZNF813, GALNTL6, LMO2, RAB33B, SCN10A, RPS4X, GSN, MKRN2, CBR1, RPLP1, ADAM10,
MRPL9, HADHB, RUSC2, DERL2, ZCCHC24, CYC1, SCO2, SLC38A11, SELENOT, EXOSC7, UQCRB, ZNF511, DAP3, SMAP2, GADD45GIP1, ARB2A, AP1S3, AGPAT1, EGFLAM, YBX3, QRICH1, AP1B1, DMWD, HNRNPD, CALCB,
DNM1, SLC38A2, HNRNPL, SPARC, SHARPIN, HDX, TMEM53, ST13, RBP4, PRKAR1A, SMTNL2, PFDN4, KLF16, SPNS1, MT4, AP2M1, BMP1, PAN3, LCLAT1, ID2, C3, ACTA2, DUS2, WNT10B, DFFA,
TGFBR2, BCL7C, CXCL8, EVA1A, NDFIP1, ZGRF1, C1D, LSP1, ACYP2, OXCT1, ATP6V0C, IL6ST, ARPP19, PSTK, RHOT1, GUK1, SDHC, RPS28, PTP4A2, RBMXL3, PPIL3, DIRC1, KCNH6, IRAK1, SYCN,
CALR, ZNF554, THOC7, ROMO1, GGACT, NDRG3, CD47, GNAQ, BEX1, SEMA4C, EIF3F, DOCK11, TBC1D9B, EPM2AIP1, ZFP36, PHACTR1, TFRC, ELMOD2, NUP93, WIF1, KCNA6, CNOT7, ERF, MEA1, G0S2,
MBD1, LHFPL2, GRN, STX10, SLAMF7, PAM, PRDX2, PFDN5, MAST2, H3-3A, ATP5F1B, LRRC39, PLPP1, H2AZ2, TLK1, NUCB1, PPP1R11, DNAJC2, RGS1, UHMK1, TPI1, GBP4, KLF4, FUT3, CDC16,
DNAJB6, SKA2, MTHFS, PTPN13, CDH13, ZBTB20, AZGP1, RGS6, SLC4A1, CASP8, USP22, SLC37A3, LBX2, GRB2, DPP7, GTF2H5, GAR1, NDUFS6, CCDC85A, ROCK1, CHMP2B, CIMIP2A, RTBDN, H2AC25, SPG21,
SPRED1, POLR2K, SNX13, MARCHF4, KCNT2, ZIM3, DCP2, KLK9, CYSTM1, TIRAP, SRP9, SANBR, TECR, PSMD4, COL1A2, TAF15, USP4, RPL8, ARL6IP5, GYPC, RCN2, CEBPB, C1orf198, SORBS1, MIF,
PCDH12, B4GALT1, DCLK3, TFAP4, MAT2B, SRSF3, FHIT, NPR2, ASAH1, MAT2A, ARID5B, PON2, MRPL47, CLU, NRN1, PFKM, AKAP13, MTREX, MBNL2, RPL26L1, FASTK, WWP1, WDR1, TMEM59, FOXJ2,
SPATA31G1, DYNC2I2, CLIP3, SERPING1, DPYSL3, MIPOL1, ARHGDIB, SLC71A2, LVRN, NDUFC2, GADD45A, SINHCAF, CAPRIN1, PAPSS1, PICALM, COL6A2, EAF1, ARHGEF10L, SH3BGRL3, EDRF1, DNAJC24, TM6SF2, PPM1K, ASL, LRRC8A,
COX8A, HMX3, SON, PNPO, BCR, MED29, C1orf52, GINM1, BMI1, LUC7L3, TUBB6, RNASEK-C17orf49, CIAO2B, ARSG, SLC25A36, PLCD3, MAP7D1, TNPO1, RPS18, PSMA6, PI4KA, SRSF1, ZCCHC9, NCAPG, FAM174A,
KMT5C, HDAC1, RAC1, KLF5, LMTK3, CALM1, CELF2, HTR6, BAZ2A, HADHA, MRPS25, SP8, HSP90AA1, NUP50, CS, SLC49A4, SNF8, NCKAP1, ARFGAP1, UTY, TOMM20, COMP, RIMBP2, STOX1, HNRNPC,
GLRX5, PRXL2B, SLC15A4, MAP4, NRBP2, R3HDM2, SDHAF1, MTPN, TMEM222, CDAN1, RPL4, TRIM7, TRIM44, HRNR, FAM8A1, AS3MT, PIGK, UNC80, LAPTM4B, PCDH10, ARFIP2, PIP4K2B, MAP1A, GPM6B, HSPG2,
SLC25A18, LGALS1, LARP4, NDUFAF5, EHD4, BROX, TUSC2, RAD9A, SELENOW, WDR17, HMGCL, ECE1, HNRNPDL, ITIH5, POLR1G, ATOH8, APEX1, EIF4G2, NUBPL, ZDBF2, SERPINF1, CARMIL2, ACTR2, VEGFA, NFE2L1,
DLD, MND1, MAP1LC3B2, HNRNPH1, ADAM9, LIMS1, ZNF207, GLUD2, MOGAT3, ATP6V1A, CTNNB1, IFNGR1, CCT4, SLC12A7, CIAPIN1, ILK, SBF2, GLI3, SELENOF, DGAT2L6, TMEM117, SPATA9, ATP11B, NFAM1, DHFR,
DDOST, ZNF786, SACK1B, SNX10, MFAP5, MFGE8, CAT, CCNDBP1, PEX12, ICAM1, PRICKLE1, CRYAB, CNOT1, RAB11A, UBL4A, MAP3K8, MAPKAPK3, MYBL2, PLAUR, LRSAM1, TPM2, RICTOR, UBAP2L, KLF10, NPR1,
CFAP70, ARPC3, UBA2, TRAPPC14, PARP4, MCCD1, CAV1, DYNLRB1, LMBRD1, TTC23, OR10G7, CYSLTR2, ZDHHC5, ST8SIA6, MGAT1, RPS15A, ANO8, KANSL1L, CTSA, RAB13, CCDC186, SYCP1, METTL9, CHCT1, CMTM6,
PRSS54, EIF2AK4, LDB2, KCNG4, CLCN7, SLC44A3, SEPTIN5, ACAA2, BBC3, CREB3L1, VPS52, ACTR3, LAMTOR5, STAG2, MCAM, TET2, SOCS3, SORBS3, HS6ST2, RSPH6A, TIMM21, KLF2, TLK2, DMP1, ALG5,
DYNC2LI1, TOLLIP, ENOSF1, CPT1A, ATRNL1, MGP, CCDC90B, FGL2, PGAM1, RASEF, DMKN, OCIAD1, CA14, MROH2B, TPT1, VDAC3, ZRANB1, CLEC2B, BTBD1, ARHGAP18, SPAG9, TRA2B, NUMBL, PNISR, UCP3,
ANKAR, ANAPC11, ATG3, RUFY3, SEC62, RPL24, MYH14, SLC25A6, SEC13, XPO5, PJVK, PCDH11X, AGR3, KCNAB2, C6orf62, MAPRE1, NPPA, SCD, MAPK1IP1L, MTCH2, SULT1C3, PFKFB3, MXRA7, CBX7, ECPAS,
RPS9, VDAC2, EPHX1, FAM3D, USP7, MRPL52, RAB5C, DHRS3, RALGDS, CEACAM5, MPC1, SPCS1, ISL2, ACLY, MYLK, AEBP2, RPS20, FYRD1, RPS17, AHSA2P, LHFPL6, DCAF4L1, HEATR5A, NLRX1, BTG2,
LAMA2, NAPRT, SETD9, LRRC2, TBC1D4, YEATS2, CALM3, TMEM165, RPL17-C18orf32, SLC25A5, FDFT1, FAT1, TMBIM6, ZNF485, SETD5, ADGRD2, PLA2G2C, ARK2C, SLC25A47, ATP1A1-AS1, HSPD1, RPL19, EML6, TRIM65, DLG4,
BTN3A3, TNS1, KIAA1958, BASP1, UAP1, NDUFA9, RABL6, PLEKHJ1, CEP128, LDHA, FAM120A, ZDHHC11, CPTP, NDUFS2, TM9SF2, DDIT3, CCDC18, ZNF641, U2AF1, CYGB, IPO9, APRT, ATP1A2, ACTN1, PRMT9,
UBR3, GADD45B, SRGN, IRX3, ALDH9A1, TRIP6, DDX47, HORMAD1, CREBL2, SLC50A1, CPE, TAB2, FKBP1A, TEPSIN, CD6, PPA2, OR8J3, BTG1, AMPD2, COX7A2, SNRPA, ADD3, PTDSS1, ZNF526, ANGEL1,
PPP2R5D, FAM107A, NARF, H2BC26, PRDM15, PAGE3, RPS3A, CRIPTO, RPS25, DOHH, GMFB, FOXN3, CALCOCO1, POLR2G, EIF1, CCDC120, NAE1, FAM133A, LEMD2, R3HDM4, BBS2, PPP6R1, SMARCD1, PI4KB, NOMO1,
FMOD, JADE1, CHURC1-FNTB, CNPY4, HS3ST2, KLF14, SST, ACTR1B, MYRF, MITF, SYT13, TARS3, GIPC1, APOL3, OPTN, RCAN2, MAN2B2, OFD1, ETV7, CCT6A, VCL, PLK3, ERI1, EGR1, UNC45A,
COL16A1, HACE1, CCNY, KDM4A, AADAT, HNRNPF, MCF2, COX5B, SEL1L, ADRA2C, CUL1, CERKL, TPM4, NAA50, ARF3, SEC16B, MMP25, GHITM, RAN, BNIP3L, MRPL50, KIF23, ALDH18A1, PLS3, ZNF546,
COXFA4, PPP1CB, SERINC1, FURIN, USP14, TATDN1, AARS2, TKT, NAT9, COPZ1, RPL6, SSX1, TCF4, GPX3, FEZ2, ZFR, SGIP1, ATXN10, KIAA1328, VTI1A, IER3IP1, HERPUD1, NKTR, DMTN, HTRA1,
TOR1AIP2, DGKD, KIRREL3, ATP5MC3, IL1R1, SUB1, RHEB, ZNF581, WDR82, FBXO16, TMSB4Y, WNK4, ARPC4, ATG13, ARL8B, PFN1, GRPEL2, SRI, SCNN1A, TSG101, LYSMD1, CTBP2, COPB1, FUZ, SETD3,
GLG1, NDRG4, ADAMTS1, HPCAL1, PLEKHA7, FAM81B, CRAT, DSCR4, TPD52, MYL12B, FNBP1L, JCAD, ASPHD1, PNPT1, ACTL8, ESD, PIWIL1, CCT5, SZRD1, PRR12, FAM111A, ADIPOQ, TOB1, UQCRFS1, NDUFB9,
ZNF75A, AFF1, PRUNE2, NOTCH2NLA, ADRM1, PIK3C2A, CCNI, SCN3B, MSANTD3-TMEFF1, DENND4C, HOXC6, CHST9, ACSL5, PCBP2, MYCBP2, SYF2, MYL6B, MBOAT7, USP48, CANT1, PRKCQ, BRI3, LRR1, DHX16, ENO1,
DOCK7, SLIRP, CHID1, CAGE1, HILPDA, PCK1, NEK7, MISO1, SUSD5, DUT, MPZ, TRAPPC3, SNU13, NOD1, PSMC4, DUSP26, NUBP2, LAMA1, MSH5, FSTL5, FAT4, JUND, NOSIP, PLOD1, RSL24D1,
MYH4, SPTAN1, DXO, SRSF11, HNRNPR, ZNG1F, FAIM, NLGN1, RIOX2, RPS13, MORF4L1, MYL10, GDI2, BPHL, ZNF816, ZNF687, TMEM263, COMMD2, PPT1, CAPN12, PXDC1, NUDCD1, TGOLN2, ISG15, WDR6,
YPEL2, HDAC6, LCN8, ARL3, NONO, RETSAT, DNMBP, RMDN2, PARP1, APOBEC3G, ATXN2L, SUN2, ATP5F1E, VIRMA, GSK3A, PADI1, STAT5B, TXNL1, DYNLT2, SLC22A9, SRRM1, SASH3, ATP8B4, SDCBP, USP6NL,
SPAG17, PRCC, POTEF, DCN, NGRN, CSRP2, MEPCE, NFE2L2, YARS1, SERF1B, HNRNPU, SUZ12, TCEA1, PPA1, SERTAD1, SPTBN1, HLA-E, 61E3, PREPL, PSENEN, YME1L1, ARHGAP21, RETREG3, SUN1, FEM1C,
PGM2, SKIC8, RPL41, PTBP3, CHCHD3, RHOF, EIF4A2, RPL39, GSTK1, ATP5MG, TRIM28, PARK7, PHF6, ELOB, NDUFB1, ARHGAP1, CCDC198, RALBP1, APOD, PCNA, SPIDR, TMEM63B, AIMP1, HEXB, C5orf24,
HUWE1, MUC3A, SCAMP2, SCAND3, SEC11C, MAPRE3, RPS27A, PRICKLE4, ACAT2, TET3, SLC25A22, HNF1B, CNIH4, PEA15, RPL35, FXR2, C2CD3, CA3, RPL36A, AGPAT3, HNRNPAB, APOL1, TRIM13, RAD23B, ZMAT2,
ATG2A, SLC2A3, NR2F1, SLC26A9, ZSCAN22, TNKS, CREG1, GLDN, AHCTF1, RAB5A, RPS3, IFITM1, EXOC4, ADM, GABARAP, SLC25A4, SAMD10, HMGN1, RBMS1, CD9, FTH1, ERG28, GAREM2, GNA14, H2AZ1,
RPS19, UCP2, ZSWIM5, PPIL4, GET4, RTN1, EDF1, YEATS4, LIPJ, ZNF594, DEUP1, TGFBI, HSPB1, RABGAP1, GAS2, ENO2, TSPAN7, ZNF823, NTN3, NOL7, RANBP9, A2M, SEC31A, ITPRID2, VAMP3,
FRMD5, ANKRD30B, DUSP3, LMAN1L, RPUSD3, SRSF2, DDX18, CBX5, UNC13C, MAGI3, PLEKHO2, HMGN3, SNRPB2, ZNF670, UBE2F, ACAA1, FUBP1, GON7, RPL28, MAP3K12, YWHAE, SH3BP5, SERPINB12, RAB27A, SREK1,
C15orf61, HP1BP3, ST3GAL4, TLE5, PTGES3, EEF2, ARHGEF1, SLC17A8, SLC26A7, COMMD3, RGCC, ATP5PD, CNN3, CCDC25, SGSM3, TWF2, PDIA5, NPC2, TCEAL4, ST14, GYG1, ARF4, CFAP410, NAPA, EML4,
AKIRIN2, ATP6AP1, ACADVL, DTD2, SERP1, FCGRT, GLUL, NXF1, SEC61B, BAG6, PLEC, NDUFAF3, SPTY2D1, NOB1, HNRNPUL2, LAMC2, GLT8D1, EMP1, NDUFB8, MAP1LC3B, CNOT2, MANF, KIF1B, COG1, PITHD1,
RSPH10B2, COX6C, IFRD1, UROD, RPL5, PJA2, PDIA4, AFTPH, CSNK1E, VKORC1, CALU, TOR3A, SSX4, ZNF605, RTCB, S100A13, CCDC9, SLC38A10, STAB2, SNRNP200, ATP6AP2, MUS81, DTNBP1, S100B, PPP4R3A

Gene list: Ophthalmic_nerve
